perfluoro-n-nonanoic acid
Homo sapiens, Harmonizome dataset CTD Gene-Chemical Interactions

Link: http://ctdbase.org/detail.go?type=chem&acc=C101816
Set type: chemical
Association: gene-chemical associations by manual literature curation
Measurement: association by literature curation

Genes (22):
- AKT1 (AKT serine/threonine kinase 1)
- AMH (anti-Mullerian hormone)
- BCL2 (BCL2 apoptosis regulator)
- CASP3 (caspase 3)
- CASP8 (caspase 8)
- ESR1 (estrogen receptor 1)
- GSK3B (glycogen synthase kinase 3 beta)
- IFNG (interferon gamma)
- IL10 (interleukin 10)
- IL1B (interleukin 1 beta)
- IL2 (interleukin 2)
- IL4 (interleukin 4)
- IL6 (interleukin 6)
- INHBB (inhibin subunit beta B)
- IRS1 (insulin receptor substrate 1)
- PDK1 (pyruvate dehydrogenase kinase 1)
- SLC22A11 (solute carrier family 22 member 11)
- SLC22A12 (solute carrier family 22 member 12)
- TF (transferrin)
- TNF (tumor necrosis factor)
- TNFRSF1A (TNF receptor superfamily member 1A)
- WT1 (WT1 transcription factor)
